negative regulation of protein homooligomerization
Homo sapiens, Gene Ontology annotations

Any process that stops, prevents, or reduces the frequency, rate or extent of protein homooligomerization.

Identifier: GO:0032463
Synonyms: down regulation of protein homooligomerization; down-regulation of protein homooligomerization; downregulation of protein homooligomerization
Parent terms: is a negative regulation of protein oligomerization; is a regulation of protein homooligomerization
Regulates: negatively regulates protein homooligomerization
Aspect: biological process
Evidence codes: IC inferred by curator; IEA electronic annotation; ISS sequence or structural similarity

Genes annotated directly (3):
- JMJD6 (jumonji domain containing 6, arginine demethylase and lysine hydroxylase): involved in, IEA; ISS (part of membraneless organelle assembly) PMID:33443146
- BCL11A (BCL11 transcription factor A): involved in, IC PMID:19616629
- VPS35 (VPS35 retromer complex component): involved in, IEA
